Relations of Homo sapiens PRB4 in curated interaction databases, through Pathway Commons

PRB4 interacts with ASPH (BioGRID) [PMID 32296183]; FURIN (HPRD) [PMID 11422372]; SGTA (BioGRID) [PMID 32296183]; SGTB (BioGRID) [PMID 32296183].